fatty acid beta-oxidation using acyl-CoA oxidase
Xenopus laevis, Gene Ontology annotations

A fatty acid beta-oxidation pathway in which the initial step, which converts an acyl-CoA to a trans-2-enoyl-CoA, is catalyzed by acyl-CoA oxidase; the electrons removed by oxidation pass directly to oxygen and produce hydrogen peroxide, which is cleaved by peroxisomal catalases. Fatty acid beta-oxidation begins with the addition of coenzyme A to a fatty acid, and ends when only two or three carbons remain (as acetyl-CoA or propionyl-CoA respectively).

Identifier: GO:0033540
Parent terms: is a fatty acid beta-oxidation
Aspect: biological process
Evidence codes: IEA electronic annotation

Genes annotated directly (3):
- acox1.L (acyl-CoA oxidase 1, palmitoyl L homeolog): acts upstream of or within, IEA
- acox1.S (acyl-CoA oxidase 1, palmitoyl S homeolog): acts upstream of or within, IEA
- acox3.L (acyl-CoA oxidase 3, pristanoyl L homeolog): acts upstream of or within, IEA
